Gene set: PMC6316386 F1
Species: Homo sapiens
Database: Enrichr library PFOCR Pathways 2023
Study: PMC6316386
Set type: genes read from a pathway figure of a published paper
Resource: https://pfocr.wikipathways.org/

Genes (12):
LPA, TRPC4, TRPA1, TRPM8, TSLP, TRPV3, S1PR3, IL31, HTR7, HTR2B, TRPV4, TRPV1
